# CYCLOPENTYLADENOSINE

Organism: Homo sapiens
Source: DGIdb

Targets (7):
- RXFP1 (relaxin family peptide receptor 1): DTC
- ADORA2A (adenosine A2a receptor): agonist; GuideToPharmacology
- RXFP2 (relaxin family peptide receptor 2): DTC
- AVPR1B (arginine vasopressin receptor 1B): DTC
- ADORA3 (adenosine A3 receptor): agonist; DTC, GuideToPharmacology
- ADORA2B (adenosine A2b receptor): agonist; GuideToPharmacology
- ADORA1 (adenosine A1 receptor): agonist; GuideToPharmacology
